# methylation

Organism: Macaca mulatta
Source: Gene Ontology annotations
Aspect: biological process
Evidence codes: IBA biological aspect of ancestor

The process in which a methyl group is covalently attached to a molecule.

Genes annotated directly (1):
- ASMT (acetylserotonin O-methyltransferase): involved in, IBA

Further genes annotated to more specific terms (57):
ALG9 ALKBH8 BUD23 DALRD3 DIMT1 EMG1 FBL FBLL1 FDXACB1 FTSJ1 FTSJ3 GTPBP3 HSD17B10 LARP7 LCMT2 METTL1 METTL15 METTL2A METTL5 METTL6 MRM1 MRM2 NOP2 NSUN2 NSUN3
NSUN5 NSUN6 RAMAC RNMT SARS1 TARBP1 TFB1M TFB2M TGS1 THADA THUMPD2 THUMPD3 TLK2 TRMO TRMT1 TRMT10A TRMT10B TRMT10C TRMT112 TRMT13 TRMT1L TRMT44 TRMT5 TRMT6 TRMT61A
TRMT61B TRMT9B TYW2 TYW3 WDR4 WDR6 ZCCHC4

Identifier: GO:0032259
Parent terms: is a metabolic process
Child terms with annotated genes: macromolecule methylation (57)
